Organism: Schizosaccharomyces pombe
Source: Gene Ontology annotations
Aspect: molecular function
Evidence codes: IEA electronic annotation

Genes annotated directly (1):
- icl1: enables, IEA

GO term: methylisocitrate lyase activity
Catalysis of the reaction: (2S,3R)-3-hydroxybutane-1,2,3-tricarboxylate = pyruvate + succinate.
Identifier: GO:0046421
Synonyms: 2-methylisocitrate lyase activity
Parent terms: is a oxo-acid-lyase activity
